positive regulation of microglial cell activation
Bos taurus, Gene Ontology annotations

Any process that activates or increases the frequency, rate or extent of microglial cell activation.

Identifier: GO:1903980
Synonyms: up regulation of microglial cell activation; up-regulation of microglial cell activation; upregulation of microglial cell activation
Parent terms: is a positive regulation of macrophage activation; is a positive regulation of neuroinflammatory response; is a regulation of microglial cell activation
Regulates: positively regulates microglial cell activation
Aspect: biological process
Evidence codes: IEA electronic annotation

Genes annotated directly (1):
- TREM2 (triggering receptor expressed on myeloid cells 2): involved in, IEA
